Curated Gene Ontology annotations of one organism
Evidence codes: EXP inferred from experiment; IDA direct assay; IMP mutant phenotype; ISS sequence or structural similarity

extracellular region (cellular component, GO:0005576)
- pfo (Perfringolysin O): located in, ISS

host cell plasma membrane (cellular component, GO:0020002)
- pfo: located in, ISS

carbohydrate metabolic process (biological process, GO:0005975)
- nagJ (O-GlcNAcase NagJ): involved in, IDA PMID:16541109

glycerol metabolic process (biological process, GO:0006071)
- glpK (Glycerol kinase): involved in, ISS

hemolysis in another organism (biological process, GO:0044179)
- plc (Phospholipase C): involved in, IDA PMID:21300155

protein deglycosylation (biological process, GO:0006517)
- nagJ: involved in, IMP PMID:16541109

symbiont-mediated killing of host cell (biological process, GO:0001907)
- plc: involved in, EXP PMID:26633512

[protein]-3-O-(N-acetyl-D-glucosaminyl)-L-serine/L-threonine O-N-acetyl-alpha-D-glucosaminase activity (molecular function, GO:0102571)
- nagJ: enables, EXP PMID:22365600; enables, EXP PMID:18721751; enables, EXP PMID:16541109

beta-N-acetylglucosaminidase activity (molecular function, GO:0016231)
- nagJ: enables, IDA PMID:16541109

beta-galactosidase activity (molecular function, GO:0004565)
- pbg (Beta-galactosidase Pbg): enables, ISS

carbohydrate binding (molecular function, GO:0030246)
- nagJ: enables, IDA PMID:16990278

glycerol kinase activity (molecular function, GO:0004370)
- glpK: enables, ISS

hydrolase activity (molecular function, GO:0016787)
- plc: enables, IDA PMID:21704605

peptidoglycan glycosyltransferase activity (molecular function, GO:0008955)
- pbpA (Penicillin-binding protein 1A): enables, ISS

serine-type D-Ala-D-Ala carboxypeptidase activity (molecular function, GO:0009002)
- pbpA: enables, ISS

Organism: Clostridium perfringens ATCC 13124
